Organism: Homo sapiens
Source: singleCellBase
Tissue: Retina

Markers, PMID 31436334 (3):
GLUL, S100A1, VIM

Markers, PMID 31436334 (1):
GFAP

Markers, PMID 32069977 (5):
CH25H, GFAP, IFITM3, SLPI, SOCS3

Markers, PMID 32069977 (5):
IFITM3, GFAP, CH25H, SOCS3, SLPI

Cell type: Astrocytes, Retina
Subtypes: Muller glia and Retinal astrocytes; Retinal astrocytes cells
Papers: A single-cell transcriptome atlas of the adult Human retina | Single-Cell RNA Sequencing in Human Retinal Degeneration Reveals Distinct Glial Cell Populations
